CAMK2A (Homo sapiens): relations recorded in MSigDB transcription factor motif sets

CAMK2A has its expression controlled by CRX; EGR1; EGR2; ETS2; MYB; MYOD1; PITX2; RFX1; TCF3; ZEB1.